Organism: Mus musculus
Source: miEAA, miRWalk GO mature

microRNAs (34):
mmu-miR-106b-5p, mmu-miR-124-3p, mmu-miR-133a-3p, mmu-miR-135a-5p, mmu-miR-136-5p, mmu-mir-137, mmu-miR-141-3p, mmu-miR-149-5p, mmu-miR-17-5p, mmu-miR-196a-5p, mmu-miR-200b-3p, mmu-miR-200c-3p, mmu-miR-204-5p, mmu-miR-205-5p, mmu-miR-20a-5p, mmu-miR-211-5p, mmu-miR-217-5p, mmu-miR-218-5p, mmu-miR-219a-5p, mmu-miR-223-3p, mmu-miR-23a-3p, mmu-miR-24-3p, mmu-miR-26a-5p, mmu-miR-27b-3p, mmu-miR-2861,
mmu-miR-29a-3p, mmu-miR-29b-3p, mmu-miR-30c-5p, mmu-miR-30e-5p, mmu-miR-324-3p, mmu-miR-338-3p, mmu-miR-34c-5p, mmu-miR-362-5p, mmu-miR-9-5p

microRNA set: GO0002062 chondrocyte differentiation
